Organism: Homo sapiens
Source: Probes & Drugs

Targets (9):
- NPC1 (NPC intracellular cholesterol transporter 1): biochemical pActivity 5.4
- AMPC: biochemical pActivity 4.0
- MAPT (microtubule associated protein tau): biochemical pActivity 6.18
- ALDH1A1 (aldehyde dehydrogenase 1 family member A1): biochemical pActivity 4.6
- RAB9A (RAB9A, member RAS oncogene family): biochemical pActivity 5.45
- KDM4E (lysine demethylase 4E): biochemical pActivity 4.55
- HPGD (15-hydroxyprostaglandin dehydrogenase): biochemical pActivity 4.35
- SMN1 (survival of motor neuron 1, telomeric): biochemical pActivity 4.85
- LMNA (lamin A/C): biochemical pActivity 6.7

Compound: PD196987
